Organism: Homo sapiens
Source: ChEA3 tissue library, fibroblast
Content: genes co-expressed with the factor in samples of this tissue

Co-expressed genes (300):
KMT2D, HCFC1, RERE, RBPMS, PRR12, MYOCD, NCOR2, NACC1, CBL, PDPK2P, ARID1A, MRTFA, TTYH3, MGRN1, EP300, TEAD2, FBLIM1, PLEKHG2, ZNF469, TNS1, SRF, ARAP3, ZMIZ1, NOTCH1, BCL9,
SRCAP, BCL9L, ANKRD52, GSE1, CDH2, SRRM2, CACNA1H, DACT1, TCF3, ZMYM3, NECTIN2, VCL, HMGN2P16, FURIN, POM121C, IGF2BP1, ZNF532, FSCN1, MYH10, SPRY4, LASP1, XYLT1, PPRC1, FZD7, MYO10,
HAS3, MEX3A, MYO9B, TEAD3, MICAL2, BOP1, COL4A2, MED14, HIVEP1, CNN1, NUP214, TPM1, MLXIP, DLG5, ATN1, CTNND1, SH3BP1, SLC6A6, ZNF423, STK35, LARP1, SMARCC1, GABRA5, KLF16, DBN1,
INTS1, NOTCH3, SHANK2, HIP1, RCC2, TJP1, GALNT10, RAI1, SLC38A12, MFGE8, DNAJB5, UBE4B, IMPA2, CREB3L2, ARID3B, ZYX, CBS, CMIP, POLR2A, ULK1, SEC16A, GRAMD1A, PLCB3, AGRN, SMG7,
POM121, RAVER1, RNF44, RP11-848D3.4, TRIM71, NECTIN1, DVL3, PTBP1, VASP, PDLIM7, ADAMTS7, BCAR1, SKI, SHROOM3, PHC1P1, TRRAP, ATP11A, SIPA1L3, MAML1, KSR1, KDM2A, ZNF618, SACK1G, VANGL2, DOT1L,
LPCAT1, COL1A1, KMT2B, MYADM, ZNF827, SCARF2, PRAG1, SIPA1L1, SEPHS1, NBEAL2, WWC2, PRRC2A, CARMIL2, PTPRF, POLR1A, LRP8, RP11-616L12.4, TENT5B, PLEKHG4B, HUWE1, SETD5, SMO, PCNX3, NAV1, CARM1,
PCDH1, TGFB1, GNA12, FERMT2, RBPMS2, FOXP4, TDRP, PROSER1, ERF, BRPF3, SCAF4, UBR4, CREBBP, CAPN15, FLNA, HTT, SYT6, PCDHA6, SYNGAP1, PXDN, RP11-502F1.2, PTPRD, HSD11B2, SSBP3, SETD1B,
HCN4, DNMT3B, NKAIN1, SORBS1, CCDC88C, ATXN2L, PRRC2C, SMARCA4, SAMD4B, LLGL1, PRMT2IP, DGKZ, LIN28B, TJP2, VRTN, ZFHX2, CAMKV, SPINDOC, TMEM184B, MYCN, DAG1, ATF7, PHC1, KIFC3, ZSCAN10,
RAB20, ACTN4, UNC13A, MAGI1, CECR2, CAD, JARID2, SALL2, AFF1, LIMK1, CRIPTO, COL4A1, PHF21B, MED12, SLC45A3, CPSF1, DENND4B, ESRP1, SALL4, CCDC6, DNMBP, SPOCD1, C13orf42, TRIM28, MYH9,
PBX2, ZNF865, IGSF9B, EXTL3, XPO7, TRIM24, GCN1, UBAP2L, CCNJL, MSN, KIRREL1, MTCL2, GABRB3, SLC7A3, TBC1D16, DDR1, MIDN, IGF1R, MDFI, SLC9A1, PROM1, LARGE1, R3HDM1, RFX7, PIM2,
ATP13A2, FRAS1, CALB1, GRIK5, ACTN1, LIN28A, PACS1, COL5A1, USP44, FGD1, GLI1, LINGO1, POGZ, TSPAN2, SEMA6A, GRID2, CYP2S1, ACACA, SBK1, LRRN1, MEF2D, ZBTB39, SMAD7, DLG4, SLC4A2,
TTLL4, MAP4, FHOD1, CUX1, MYL9, SCAF1, MARK2, NLGN2, SPRED3, MCRIP2P1, GSK3A, KCTD15, LAMA5, NHSL3, IQSEC1, SYDE1, KIF21B, ARHGAP23, ABCC1, ERBB2, PCDHA11, ABL1, KDF1, ITM2C, NUAK1

Transcription factor: GLI2 (GLI family zinc finger 2)
